Organism: Canis lupus familiaris
Source: Gene Ontology annotations
Aspect: biological process
Evidence codes: IEA electronic annotation

Genes annotated directly (1):
- RNF4 (ring finger protein 4): involved in, IEA

Further genes annotated to more specific terms (9):
AQP9 DAXX DHX36 GSTO2 MAPK13 PPIF SLC38A2 VCP ZFAND1

GO term: response to arsenic-containing substance
Any process that results in a change in state or activity of a cell or an organism (in terms of movement, secretion, enzyme production, gene expression, etc.) as a result of an arsenic stimulus from compounds containing arsenic, including arsenates, arsenites, and arsenides.
Identifier: GO:0046685
Synonyms: response to arsenic
Parent terms: is a response to chemical
Child terms with annotated genes: cellular response to arsenic-containing substance (8); detoxification of arsenic-containing substance (1); response to arsenite(3-) (1); response to arsenite ion (3); response to sodium arsenite (2)
